Effect of progerin on genes involved in progeria
Homo sapiens, Harmonizome dataset WikiPathways Pathways 2024

Link: https://www.wikipathways.org/pathways/WP4320.html
Set type: pathway
Association: protein-pathway associations from curated pathways
Measurement: association by literature curation

Genes (37):
- H3C11 (H3 clustered histone 11)
- H3C15 (H3 clustered histone 15)
- CBX1 (chromobox 1)
- MTA1 (metastasis associated 1)
- H3C13 (H3 clustered histone 13)
- H3C3 (H3 clustered histone 3)
- RBBP4 (RB binding protein 4, chromatin remodeling factor)
- SREBF1 (sterol regulatory element binding transcription factor 1)
- H3C2 (H3 clustered histone 2)
- HDAC1 (histone deacetylase 1)
- MTA2 (metastasis associated 1 family member 2)
- MBD2 (methyl-CpG binding domain protein 2)
- RBBP7 (RB binding protein 7, chromatin remodeling factor)
- H3C1 (H3 clustered histone 1)
- H3C6 (H3 clustered histone 6)
- H3-3B (H3.3 histone B)
- CHD4 (chromodomain helicase DNA binding protein 4)
- H3C8 (H3 clustered histone 8)
- H3C7 (H3 clustered histone 7)
- RB1 (RB transcriptional corepressor 1)
- INPP5K (inositol polyphosphate-5-phosphatase K)
- CBX3 (chromobox 3)
- H3-3A (H3.3 histone A)
- LEF1 (lymphoid enhancer binding factor 1)
- MBD3 (methyl-CpG binding domain protein 3)
- HDAC2 (histone deacetylase 2)
- E2F1 (E2F transcription factor 1)
- MTA3 (metastasis associated 1 family member 3)
- SUV39H1 (SUV39H1 histone lysine methyltransferase)
- H3C10 (H3 clustered histone 10)
- H3C14 (H3 clustered histone 14)
- CBX5 (chromobox 5)
- TP53 (tumor protein p53)
- H3C4 (H3 clustered histone 4)
- CHD3 (chromodomain helicase DNA binding protein 3)
- KDM1A (lysine demethylase 1A)
- H3C12 (H3 clustered histone 12)
